GO term: TIM22 mitochondrial import inner membrane insertion complex
Species: Sus scrofa
Database: Gene Ontology annotations
Description: A multi-subunit complex embedded in the mitochondrial inner membrane that mediates the inner membrane insertion of multi-transmembrane spanning proteins that contain internal targeting elements. In yeast cells, TIM22 is a 300-kDa complex, consisting of four membrane integral subunits, Tim22, Tim54, Tim18 and Sdh3, and a peripheral chaperone complex consisting of the small TIM proteins, Tim9-Tim10-Tim12.
Identifier: GO:0042721
Synonyms: mitochondrial inner membrane protein insertion complex; Tim22 complex
Parent terms: is a inner mitochondrial membrane protein complex
Aspect: cellular component
Evidence codes: IBA biological aspect of ancestor; IEA electronic annotation

Genes annotated directly (4):
- TIMM22 (translocase of inner mitochondrial membrane 22): part of, IEA; IBA
- TIMM10B (translocase of inner mitochondrial membrane 10B): part of, IEA
- LOC102159422 (mitochondrial import inner membrane translocase subunit Tim10): part of, IBA; IEA
- TIMM29 (translocase of inner mitochondrial membrane 29): part of, IEA; IBA
